sarcoidosis
Homo sapiens, Harmonizome dataset GeneRIF Biological Term Annotations

A hypersensitivity reaction type IV disease characterized by the growth of collections of inflammatory cells (granulomas) in multiple organs. (Human Disease Ontology, DOID_11335)

Set type: biological term
Association: gene-biological term associations from literature-supported statements describing functions of genes
Measurement: association by literature curation

Genes (116):
CXCL5 S100A9 IL23R NOD1 FOXP3 ANXA11 CFTR CCL3 CCR2 IRF5 VEGFA CCL18 ACE2 SELE CCL2 TLR10 CD24 NPPB CD86 XAF1 CD14 PON1 IL18 TLR9 AGER
IL33 CAMP IL6 MMP9 HLA-DQB1 IL1B MYD88 NOD2 IGHG1 MMP1 HLA-DRB1 CR1 FCGR3A MMP7 COL3A1 LGALS3 GREM1 IFNA1 SLC11A1 LTA TNC IL17A IFNA10 SCGB1A1 CXCL10
CD80 AGTR1 TLR6 CRP STAT1 CHIT1 IL10 TLR1 NEWENTRY PTGS2 ITGAE PPARGC1A HAVCR1 BAX MRC1 MIF IL18R1 IGKC PDCD1 CD274 ACE CCDC88B TACR1 RAB23 TNFSF13B
ADAMDEC1 HLA-G CASR NCOA3 NFKBIA IFNA2 ADAM9 TF TNF HAVCR2 PTH CCL4 PPARG MUC5B COL1A1 HLA-DQA1 TYK2 SPP1 HLA-B IFNA17 MUC1 FLT1 IL7R HLA-DPB1 TGFB1
CMA1 CDKN1A TLR4 VDR BTNL2 IFNG CHI3L1 CD40 HSPA1L TLR2 CCR5 KDR IL4R IL17RC S100A8 FAS
